# protein K63-linked ubiquitination

Organism: Homo sapiens
Source: miEAA, miRPathDB GO Biological process mature

microRNAs (2):
- hsa-miR-27a-3p
- hsa-miR-4712-3p
